Gene set: sublayer 6b of FCx
Species: Mus musculus
Database: Enrichr library Allen Brain Atlas
Set type: genes expressed above or below the brain average in a brain structure
Resource: http://www.brain-map.org/

Up-regulated or higher (301):
Cdh18, Frat1, Marchf5, ZNF416, Zfp637, Hgf, Tpd52, Taf1a, Rnf24, Satb2, Cyp17a1, Tbc1d24, Cacnb4, Hs3st2, Flrt1, Vmp1, Scg3, Fgfr1op2, Hivep1, Tfec, Psmb10, Hecw2, Vps26a, Unc13a, Dstn,
Setd7, Skp2, Kcnt2, Dusp3, Hes1, St3gal5, Myo5a, Jam3, Nup35, Yipf1, Dpp9, Gdf1, Acap3, Lpcat4, Arhgap25, Myrip, Tmem196, Hgs, Fasn, Ppp1r16b, Wipf2, Nsun7, Tesmin, Krt80, Mapk10,
Stim2, Wdr4, Tmbim4, Cdipt, Cacng2, Psmb6, Adam10, Alg6, Trim26, Igfbp4, Rock1, Dpm1, Serinc2, Rnf8, Efna5, Hddc3, Cenpb, Ak2, Kctd20, Septin7, Zfp365, Psme4, Cpped1, Lrp1, Tmeff1,
Tm7sf3, Ppp2r1a, Sele, H1f6, Pik3r1, CCL21, Rab11fip4, C9ORF3, Spire1, Spg7, Dkk3, Cyfip2, Klk9, Ggps1, Sgtb, Ttc7, Ssbp3, Pdcd1, Epn2, 4933427D14Rik, Cck, Pak5, Serpina5, Prickle1, Slc36a1,
Pheta2, Pdpk1, Ptp4a3, Gng12, Tle4, Mib1, Sulf2, Rock2, Wnt9a, Dennd5b, Spink1, Ppm1l, Syt13, Ptf1a, Ppfia3, Cxxc5, Zpbp, Tanc2, Chit1, Cebpd, Eps15, Nanos1, Syt12, Atf6, Dut,
Pir, Plekhb1, Kcnq5, Frmd8, Col12a1, Phkg2, D130043K22Rik, Gpank1, Cetn2, Actc1, Kcnj6, Bpnt1, Ptpn2, Pou5f2, Plekha2, Cdk1, Klf9, Bnip3, Ppid, Plpp7, Camk2g, Fbxl5, Galnt14, Apol6, St6gal2,
Npdc1, Chsy3, E2f8, Igsf21, Pcdha12, Dkk2, C7ORF62, Cggbp1, Lratd2, Ly6e, Pnpla5, Krit1, B3galt2, Dolpp1, Dnase1l2, Ccdc12, Tnfrsf8, Gfra2, Ubxn6, C3ORF18, Kcnh7, Tnfrsf21, Rgs11, Il17ra, Slc35f4,
Afg1l, Wnt10a, Slc24a2, Amdhd1, Ppme1, Gipc1, Ell2, Smpd1, Plekhm1, Bsnd, Irgq, Grm3, Zdhhc9, Tmed9, Clspn, Pdlim1, Smap1, Ppp1ca, UGT2B7, Aco1, Mmp17, Drp2, Prkag2, Top2b, Kdm2a,
Cdc42se1, Slc1a2, Far1, Hnmt, Omd, Hdlbp, Pclo, Esco1, Inf2, Plxna2, Nr3c1, Ndfip2, Arfgef1, Akap6, Blnk, Ptpn6, Trak2, Afap1l1, Alas2, Gtf2h5, Adgrl1, Iws1, Melk, Coq9, Sstr4,
Ticam2, Chaf1b, Arl5c, Psmc3, Igsf9b, Gripap1, Arid3b, Mtpn, Fbxl3, Sdk2, Rell1, Tspan5, Tbrg1, Itgav, Ppp6r1, Acsl1, OR7A17, Olfm1, Tbr1, Tex28, Htr2a, Rxfp2, Mllt3, Iqgap2, Prkcb,
Pip5k1a, Lrfn2, Rprm, Satb1, Fam131b, Slc10a2, Nxnl2, Psd3, Limch1, Tnfsf18, Ndufc2, Vipr1, Pde1a, Grik3, Tmem33, Fhod3, Znhit2, Ccnc, Sytl2, Khdrbs3, Ide, Ier5, Rapgef1, Itpa, Ephb6,
Ptgs1, Nrl, Inppl1, Pygl, Tmem63c, Rbm18, Tmod1, Sdhaf2, Nmt1, Slitrk5, Pdlim5, Mageb5, Ndst1, Reg4, Cwh43, Slc8a1, Myh4, Bmp3, Arhgef25, Myl4, Nptx1, Col6a1, Mrpl48, Upk3b, Slc35f3,
Sox8

Down-regulated or lower (300):
Pnma3, Zfp618, Otop3, Zfp879, Nr2e3, Map3k1, Alkbh3, Amy2b, Slc35d2, Iqcf1, Palb2, Rhpn1, Anxa2, Scarb1, Cd74, Carmil3, Rfx3, Ptger1, Edem1, Decr1, Mmaa, Orc3, Plxdc2, Micall2, Snx22,
Slc18a2, Baiap3, Zfp423, Spint2, Bicc1, Get1, Gpc3, Kcne4, Hsd3b7, Plcd1, Lfng, Tlr8, Ctf1, Zfhx4, Nrp2, Btd, Sec31b, Slc6a3, Gfus, Slc6a9, Mmp9, Galm, C1ql2, Zfp521, Relb,
Ccl11, Yars2, Cpt1a, Slc5a8, Bet1, Znhit6, Arid3a, Gjb6, Arpc2, Srd5a3, Vat1l, N4bp2, Tat, Tbc1d8b, Spef1, Efemp2, Ptpn13, Cdc7, Masp2, Oaz2, Vgll1, Abhd5, Glb1l3, Rreb1, Slc7a13,
Dppa4, SULT1C3, Folr2, Adcy7, Ankk1, Gstm4, Kcp, Eml3, Lhx5, Slc1a6, Acap1, Sell, LOC102723899, Chpt1, Cachd1, Suv39h2, Slc13a3, Ret, C17ORF74, Apool, Il17rc, Junb, Mmel1, Pla2g10, Dsp,
Prss42, Ngb, Rbpms2, Tfpi, Mylk, Nfil3, C16ORF62, Sft2d2, Btbd16, KIAA1751, Nrg4, Glra3, Dmbt1, Prlhr, Catsper3, Slc16a14, Lctl, Wnt2b, Gata3, Slc8a3, Il17rb, Isyna1, Col4a5, Prrx2, Col9a1,
Zfhx3, Hsd17b2, Letmd1, Nutf2, Plg, Eddm3b, F10, Ece2, Sntb1, Col6a6, Tmem171, Slamf9, Myc, Notch4, Creb3l1, Phox2a, Atf3, Atg7, Aldh9a1, Cyp2e1, Maged2, Glo1, Pde1c, Hmgcs2, Hck,
Pla2g7, Rgs1, Clrn3, Heatr6, Col5a2, Avil, Colec11, Slc41a3, Il13ra1, Peg10, Zfp263, Upf2, Tbc1d4, Taf13, Zfp69, Vav1, Selenov, Ets1, Tacr3, Cgnl1, Tshz2, Lhfpl3, Mgp, Hopx, Sparc,
Lmo1, Gabrq, Crispld2, Dlk1, Wwp2, Insl5, Vwa1, Klhl34, Nfyc, Slc22a5, Suox, Rec8, Smpd2, Amdhd2, C16ORF54, Clic6, Emg1, Cd180, Hoxb13, Birc5, Impg1, Cdkal1, Ebf3, Lrrc27, Alox15,
Nkain2, Ghr, Cyp26a1, Adamts6, Mlc1, Ldoc1, Sytl3, Pax9, Cav1, Syt4, Hap1, Slc29a4, Fam170b, Peli2, Prss37, Tmem45b, Ccdc158, Itih3, Tspan8, Shh, Fgd5, Ildr1, Slc2a4, Myl9, Plcb3,
Serping1, Mustn1, Fgf21, Amigo2, Foxd3, Fbxo10, Prune2, Atp13a4, B3gnt8, Slc22a12, Txnip, Isl1, Calb2, Timm50, Tmem117, Ctnna3, Bpifa1, Ptcra, Slc25a24, Poc1b, Tmem106c, Slc17a6, Polk, Glp1r, Gkap1,
Aqp4, Htr2c, Gpr108, Tmem176a, Emilin3, Stat3, Vpreb3, Timp3, Fmnl3, Gtf3c2, Coq7, Ccdc106, LGALS9B, Pts, Prokr2, Lmx1b, Setdb2, C17ORF89, Kpna7, Tlr1, Ostc, Sgcg, Rbm47, Tmem181a, Slc12a7,
Dnajc5g, Fgf15, Cgrrf1, Bbox1, Tcea3, Oprm1, Akr1d1, Tnn, ACSM2A, Pik3ap1, Limd1, Adam28, Ly6g5b, Gmps, Nubp2, Ccne2, NAT6, Rab3il1, Ppih, Eml6, Spo11, Ecel1, Xcl1, Lrig1, Pde6b
